positive regulation of Atg1/ULK1 kinase complex assembly
Saccharomyces cerevisiae S288C, Gene Ontology annotations

Any process that activates or increases the frequency, rate or extent of Atg1/ULK1 kinase complex assembly.

Identifier: GO:1905866
Synonyms: positive regulation of ATG1 kinase complex assembly; positive regulation of ATG1 kinase complex formation; positive regulation of ATG1-ATG13 complex assembly; positive regulation of ATG1-ATG13 complex formation; positive regulation of ATG1/ULK1 kinase complex formation; positive regulation of ATG1/ULK1 signaling complex assembly
Parent terms: is a positive regulation of protein-containing complex assembly; is a regulation of Atg1/ULK1 kinase complex assembly
Regulates: positively regulates Atg1/ULK1 kinase complex assembly
Aspect: biological process
Evidence codes: IMP mutant phenotype

Genes annotated directly (2):
- CCL1 (TFIIH complex kinase subunit CCL1): involved in, IMP PMID:26567215
- KIN28 (TFIIH complex serine/threonine-protein kinase subunit KIN28): involved in, IMP PMID:26567215
